Organism: Arabidopsis thaliana
Source: Gene Ontology annotations
Aspect: molecular function
Evidence codes: IDA direct assay; IEA electronic annotation

Genes annotated directly (1):
- FTA (farnesyltransferase A): enables, IDA PMID:15128936; IEA

Genes annotated directly: enables, IEA (7):
PGGT-I, AT1G10095, RGTA2, RGTB1, ERA1, RGTB2, RGTA1

Further genes annotated to more specific terms (1):
- REP (Rab escort protein)

GO term: protein prenyltransferase activity
Catalysis of the covalent addition of an isoprenoid group such as a farnesyl or geranylgeranyl group via thioether linkages to a cysteine residue in a protein.
Identifier: GO:0008318
Parent terms: is a prenyltransferase activity; is a catalytic activity, acting on a protein
Child terms with annotated genes: protein farnesyltransferase activity (3); protein geranylgeranyltransferase activity (8)
